# KLHL28

Organism: Homo sapiens
Source: miEAA, NPInter mature

microRNAs (29):
hsa-miR-3156-5p, hsa-miR-532-3p, hsa-miR-34b-3p, hsa-miR-29b-2-5p, hsa-miR-4312, hsa-miR-3065-3p, hsa-miR-29a-3p, hsa-miR-568, hsa-miR-1236-3p, hsa-miR-627-5p, hsa-miR-7-1-3p, hsa-miR-7-2-3p, hsa-miR-129-1-3p, hsa-miR-129-2-3p, hsa-miR-29c-3p, hsa-miR-335-3p, hsa-miR-548x-3p, hsa-miR-582-3p, hsa-miR-155-3p, hsa-miR-3168, hsa-miR-139-3p, hsa-miR-767-3p, hsa-miR-369-3p, hsa-miR-1323, hsa-miR-576-3p,
hsa-miR-877-3p, hsa-miR-548c-3p, hsa-miR-19a-3p, hsa-miR-19b-1-5p
